Organism: Mus musculus
Source: MSigDB 2026.2.Mm, Mammalian Phenotype Ontology

Members (81):
- 4933434E20Rik
- Ackr3 (atypical chemokine receptor 3)
- Actn4 (actinin alpha 4)
- Acvrl1 (activin A receptor, type II-like 1)
- Adam19 (ADAM metallopeptidase domain 19)
- Aldh1a2 (aldehyde dehydrogenase family 1, subfamily A2)
- B9d2 (B9 protein domain 2)
- Baiap2 (brain-specific angiogenesis inhibitor 1-associated protein 2)
- Bmp10 (bone morphogenetic protein 10)
- Carm1 (coactivator-associated arginine methyltransferase 1)
- Ccn1 (cellular communication network factor 1)
- Ccn3 (cellular communication network factor 3)
- Chd7 (chromodomain helicase DNA binding protein 7)
- Chtop (chromatin target of PRMT1)
- Cir1
- Cited2 (Cbp/p300-interacting transactivator, with Glu/Asp-rich carboxy-terminal domain, 2)
- Col4a2 (collagen, type IV, alpha 2)
- Creld1 (cysteine-rich with EGF-like domains 1)
- Csde1 (cold shock domain containing E1, RNA binding)
- Cxadr (coxsackie virus and adenovirus receptor)
- Cybb (cytochrome b-245, beta polypeptide)
- Dnah5 (dynein, axonemal, heavy chain 5)
- Ece1 (endothelin converting enzyme 1)
- Elp1 (elongator complex protein 1)
- Epha3 (Eph receptor A3)
- Erbb2 (erb-b2 receptor tyrosine kinase 2)
- Erbb3 (erb-b2 receptor tyrosine kinase 3)
- Erbb4 (erb-b2 receptor tyrosine kinase 4)
- Fn1 (fibronectin 1)
- Foxp1 (forkhead box P1)
- Gja5 (gap junction protein, alpha 5)
- Gjc1 (gap junction protein, gamma 1)
- Hand2 (heart and neural crest derivatives expressed 2)
- Has2 (hyaluronan synthase 2)
- Hhex (hematopoietically expressed homeobox)
- Ift25 (intraflagellar transport 25)
- Ift27 (intraflagellar transport 27)
- Invs (inversin)
- Jup (junction plakoglobin)
- Klf3 (Kruppel-like transcription factor 3 (basic))
- Map2k5 (mitogen-activated protein kinase kinase 5)
- Morc2a (microrchidia 2A)
- Myh10 (myosin, heavy polypeptide 10, non-muscle)
- Myl7 (myosin, light polypeptide 7, regulatory)
- Nf1 (neurofibromin 1)
- Nfatc1 (nuclear factor of activated T cells, cytoplasmic, calcineurin dependent 1)
- Nkx2-5 (NK2 homeobox 5)
- Npat (nuclear protein in the AT region)
- Nrg1 (neuregulin 1)
- Osr1 (odd-skipped related transcription factor 1)
- Pdpn (podoplanin)
- Pepd (peptidase D)
- Pitx2 (paired-like homeodomain transcription factor 2)
- Pkd1 (polycystin 1, transient receptor potential channel interacting)
- Ptpn11 (protein tyrosine phosphatase, non-receptor type 11)
- Ptprj (protein tyrosine phosphatase receptor type J)
- Rbm24 (RNA binding motif protein 24)
- Rpgrip1l (Rpgrip1-like)
- Rxra (retinoid X receptor alpha)
- Senp2 (SUMO/sentrin specific peptidase 2)
- Sh3pxd2a (SH3 and PX domains 2A)
- Shc1 (src homology 2 domain-containing transforming protein C1)
- Slc20a2 (solute carrier family 20, member 2)
- Slc8a1 (solute carrier family 8 (sodium/calcium exchanger), member 1)
- Smad7 (SMAD family member 7)
- Smarcd3 (SWI/SNF related BAF chromatin remodeling complex subunit D3)
- Smg9 (SMG9 nonsense mediated mRNA decay factor)
- Snai2 (snail family zinc finger 2)
- Sox7 (SRY (sex determining region Y)-box 7)
- Tbx1 (T-box 1)
- Tbx2 (T-box 2)
- Tbx3 (T-box 3)
- Tbx5 (T-box 5)
- Tgfb2 (transforming growth factor, beta 2)
- Tll1 (tolloid-like)
- Tmod1 (tropomodulin 1)
- Tnnt2 (troponin T2, cardiac)
- Vcan (versican)
- Vcl (vinculin)
- Wnt4 (WNT family member 4)
- Zfpm2 (zinc finger protein, multitype 2)

Set: MP_ABNORMAL_FETAL_ATRIOVENTRICULAR_CANAL_MORPHOLOGY
any structural anomaly of the common canal connecting the primordial atrium and ventricle during fetal development; the dorsal and ventral endocardial cushions develop in the walls of the common atrioventricular canal, grow toward each other and fuse, dividing the common atrioventricular canal into right and left atrioventricular canals and the atrioventricular septum
Exact source: MP:0006107
